Organism: Homo sapiens
Source: miEAA, miRPathDB WikiPathways mature

microRNAs (9):
hsa-miR-23b-3p hsa-miR-449a hsa-miR-9-3p hsa-miR-34c-5p hsa-miR-146a-5p hsa-miR-296-5p hsa-miR-34a-5p hsa-miR-410-3p hsa-miR-206

microRNA set: Canonical and Non-canonical Notch signaling
